Gene list: E2F2
Species: Homo sapiens
Database: Harmonizome dataset Pathway Commons Protein-Protein Interactions
Description: E2F transcription factor 2. The protein encoded by this gene is a member of the E2F family of transcription factors. The E2F family plays a crucial role in the control of cell cycle and action of tumor suppressor proteins and is also a target of the transforming proteins of small DNA tumor viruses. The E2F proteins contain several evolutionally conserved domains found in most members of the family. These domains include a DNA binding domain, a dimerization domain which determines interaction with the differentiation regulated transcription factor proteins (DP), a transactivation domain enriched in acidic amino acids, and a tumor suppressor protein association domain which is embedded within the transactivation domain. This protein and another 2 members, E2F1 and E2F3, have an additional cyclin binding domain. This protein binds specifically to retinoblastoma protein pRB in a cell-cycle dependent manner, and it exhibits overall 46% amino acid identity to E2F1. [provided by RefSeq, Jul 2008] (NCBI Entrez Gene Database, 1870)
Link: http://www.ncbi.nlm.nih.gov/gene/1870
Set type: interacting protein
Association: protein-protein associations from low-throughput or high-throughput protein-protein interaction data
Measurement: association by data aggregation

Genes (48):
SLC1A2, ARID3A, ATAD2, E2F1, PRR11, CDK6, CDK3, GNB5, MCPH1, BCAR1, RNF144A, CDKN1B, L3MBTL3, YY1, KMT2D, TRMT13, CDKN2A, FHL2, MMP16, CDK4, RYBP, SPI1, CCNA2, CCND1, TP53RK,
KMT2A, UXT, KMT5A, EAPP, TFDP1, MEF2C, RB1, SPIB, CDK1, CCND2, GIT2, MT1G, CDK2, TBP, ELAVL1, SP1, CCNE1, TFDP2, RBL1, CCND3, BRD2, JMY, CDKN1A
